microRNA set: Entpd6
Species: Mus musculus
Database: miEAA, miRTarBase mature

microRNAs (3):
mmu-miR-149-5p, mmu-miR-181a-5p, mmu-miR-24-3p
